Organism: Gallus gallus
Source: Gene Ontology annotations
Aspect: biological process
Evidence codes: IBA biological aspect of ancestor

Genes annotated directly (1):
- PFDN5 (prefoldin subunit 5): involved in, IBA

GO term: RNA polymerase II core complex assembly
The aggregation, arrangement and bonding together of a set of components to form the eukaryotic RNA polymerase II core complex.
Identifier: GO:1990114
Synonyms: DNA-directed RNA polymerase II, core complex assembly
Parent terms: is a protein-containing complex assembly
